Disease: Cowden syndrome 7
Species: Danio rerio
Database: Alliance of Genome Resources disease annotations
Description: A Cowden syndrome that has material basis in heterozygous mutation in the SEC23B gene on chromosome 20p11.
Identifier: DOID:0081003
Synonyms: CWS7
Parent terms: is a autosomal dominant disease; is a Cowden syndrome
Evidence codes: IEA electronic annotation

Associated genes (1):
- sec23b (SEC23 homolog B, coat complex II component): implicated via orthology, IEA based on SEC23B (Hsa)
